# congenital stationary night blindness autosomal dominant 2

Organism: Rattus norvegicus
Source: Rat Genome Database disease ontology annotations
Evidence codes: ISO sequence orthology; ISS sequence or structural similarity

A congenital stationary night blindness characterized by autosomal dominant inheritance that has material basis in heterozygous mutation in the PDE6B gene on chromosome 4p16.

Genes annotated directly (2):
- Pde6b (phosphodiesterase 6B): ISO from CTD; ISO from OMIM; ISO from ClinVar PMID:18723146; 1 more
- Slc24a1 (solute carrier family 24 member 1): ISO from ClinVar PMID:25741868

Identifier: DOID:0110863
Synonyms: congenital stationary night blindness, Rambusch type; CSNBAD2
Parent terms: is a congenital stationary night blindness; is a autosomal dominant disease
